# fucose transmembrane transport

Organism: Canis lupus familiaris
Source: Gene Ontology annotations
Aspect: biological process
Evidence codes: IDA direct assay; IEA electronic annotation

The process in which fucose is transported across a lipid bilayer, from one side of a membrane to the other. Fucose is 6-deoxygalactose and has two enantiomers, D-fucose and L-fucose.

Genes annotated directly (2):
- SLC2A1 (solute carrier family 2 member 1): involved in, IEA
- SLC5A3 (solute carrier family 5 member 3): involved in, IDA PMID:7537337

Identifier: GO:0015756
Parent terms: is a hexose transmembrane transport
